# PMC3377079-emmm0003-0334-SD1.pdf-4-HOXB13 HOXB13

Organism: Homo sapiens
Source: Enrichr library Rummagene transcription factors
Set type: gene sets mined from supplementary tables of open-access papers
Resource: https://rummagene.com/

Genes (33):
ABCG2 CA4 CD3E CD3G CD96 CPB1 CPNE8 DOCK10 DUSP1 EDIL3 EFEMP1 EPB41L4A GIMAP7 GREM1 HEPACAM2 IL7R MS4A8 NEUROD1 PAG1 PDZK1 PDZK1P1 PLA2G2A PRKAA2 PTPRC RGS1
RHOQ RNF152 SLC28A2 SMOC2 TMEM200A VNN1 ZG16 ZHX2

Study: PMC3377079
